# DNA N6-methyladenine demethylase activity

Organism: Bos taurus
Source: Gene Ontology annotations
Aspect: molecular function
Evidence codes: IEA electronic annotation

Catalysis of the reaction: 2-oxoglutarate + an N6-methyl-2'-deoxyadenosine in DNA + O2 = a 2'-deoxyadenosine in DNA + CO2 + formaldehyde + succinate.

Genes annotated directly (1):
- ALKBH1 (alkB homolog 1, histone H2A dioxygenase): enables, IEA

Identifier: GO:0141131
Synonyms: DNA N(6)-methyladenine demethylase activity
Parent terms: is a 2-oxoglutarate-dependent dioxygenase activity; is a DNA demethylase activity
